# paroxysmal nonkinesigenic dyskinesia 3

Organism: Xenopus tropicalis
Source: Alliance of Genome Resources disease annotations
Evidence codes: IEA electronic annotation

A dystonia characterized by epilepsy and attacks of dystonic or choreathetotic movements, which may coexist or occur singly, that has material basis in heterozygous mutation in the KCNMA1 gene on chromosome 10q22.

Associated genes (1):
- kcnma1 (potassium calcium-activated channel subfamily M alpha 1): implicated via orthology, IEA based on KCNMA1 (Hsa), slo (Dme)

Identifier: DOID:0070442
Synonyms: generalized epilepsy and paroxysmal dyskinesia; GENERALIZED EPILEPSY-PAROXYSMAL DYSKINESIA SYNDROME; generalized epilepsy with paroxysmal dyskinesia; GEPD; paroxysmal nonkinesigenic dyskinesia 3 with or without generalized epilepsy; PNKD3
Parent terms: is a autosomal dominant disease; is a choreatic disease; is a generalized epilepsy; is a dystonia
